# ZNF195 (zinc finger protein 195)

Organism: Homo sapiens
Source: DoRothEA, low-confidence levels D and E
Confidence scale: A (highest, curated) to E (lowest, predicted from motifs or co-expression)

Confidence E, positive mode of regulation (678):
TOE1, SMARCD1, FASTKD3, CRYGS, GATC, ARPC3, MSTO1, PAK1IP1, TGDS, MED31, TTC5, SHLD2, E2F4, RABEP2, ATF7IP2, RHPN1, SIRT7, PPIP5K1, SRP19, ABCF3, METTL2A, NUS1, WDR36, ZMYM6, DDX41,
ORC6, ZNF468, TMEM168, WDR5, ZNF35, NEK8, SUPT7L, MYO19, CEP83, ZC3H8, EIF2B1, PRR5, TTC19, UTP14A, NOL9, PWWP2A, GUF1, ARPC4, MIA2, MTERF3, THEM4, FAM20A, FANCF, PSMA3, WDR55,
ZDHHC16, POLR2D, RPP21, RBM45, POLR3G, DAZAP1, DDX56, RAB15, IFT80, GEMIN7, TXNDC12, QTRT2, SRSF7, PPHLN1, CHFR, ALG8, MRPL32, ZNF124, WDR77, GTF3C6, SULT1A3, CEP43, NOL11, DPH2, SRPRB,
ZFP69, C14orf119, PSME3IP1, SCO1, OTUD6B, AP4B1, PRKN, HNRNPDL, JPT1, NCBP3, EMG1, AMMECR1, MRPL19, GTF3C3, ACTL6A, UBE2G2, CYB561, C1orf52, MYBBP1A, RBM34, ACY1, EEF1E1, SMIM15, METTL2B, GMFB,
TRPM6, IQCB1, CUZD1, FASTKD2, ZNF587, CMC1, RCC2, TRUB2, ZNF18, CLN3, VMA21, ZNF300, SPATA33, MRPL53, ZNF44, TEX10, MPHOSPH6, NOC3L, ZNF3, TRIM11, LYPLA1, HMBS, MICU2, TAF1B, NKRF,
ZNF84, UTP6, CIAO1, TSPAN17, TMEM39A, ANGEL2, ATAD3B, MIX23, SUV39H2, PPP1R37, RABGGTB, SRSF6, ATAT1, PRR3, UMPS, CASP10, CEP85, GSTK1, SFXN2, MPDU1, TRMT5, PUM3, YARS2, ZNF440, GEN1,
ZNF75A, SLC30A6, LRRC45, ITPA, SLC25A15, DTX4, SLC66A1, RTKN, NMI, LYPLA2, DENND2D, ZNF354A, QRSL1, ZNF600, NAT10, TRAPPC14, NUDT22, LYRM2, FDXACB1, PCGF1, ZNF502, PISD, RPP40, NIFK, PRPF38B,
ACSL5, C10orf88, CYB561D2, RAPGEF6, PGBD4, RBAK, PDCD6, BRIX1, MTRES1, KRTCAP2, COG3, SLC39A9, TARBP2, PHTF1, EXOG, SLC36A1, LIMK2, MEN1, NCBP2, POLE2, BAK1, ZXDC, DDX5, WDR89, ASB6,
CSTF3, MAGOHB, TPRKB, BLOC1S2, PMS1, ACSF3, DDX39A, THADA, POLR3F, GTPBP10, TIMCC, SNX5, MMAA, KCNAB3, POP4, BRMS1, SPRING1, MTPAP, HARS1, NUDT5, NUP50, PIGF, GTF2H3, ZNF77, TMEM267,
GLYCTK, FSAF1, DBF4, TMEM126B, POP1, DDX52, TMEM138, TMEM179B, MPHOSPH10, TSLIG1, ZNF92, E2F6, HOOK2, CCDC137, AUP1, PPP2R1B, NANS, PTS, TTLL4, ZBED5, TMEM208, POLR1B, ADAT3, SMPD2, TMEM216,
SLC35B3, CNTD1, PDSS1, MAK16, GCA, GPATCH2, LY75, DNAJC16, FLAD1, CFAP73, ZNF101, ALG5, STARD7, ZGPAT, APTX, KRI1, ZNF140, NUP54, GORAB, CLN6, PIGW, CASP2, ZNF814, TEFM, ZMYND19,
MYCBP, ZNF121, KCTD5, PPAT, ATR, INTS14, ISCA2, SELENOI, RARS1, ODR4, STAC3, ANKHD1-EIF4EBP3, FERRY3, ME2, CHD1L, ZFYVE28, NDC1, NUP42, MIS12, FUS, TSEN54, UFM1, FBXO22, TMEM9B, VPS33B,
ZSCAN9, LIN7C, GGCT, CNPY2, NME6, CAAP1, PNPT1, SMARCAD1, SLC35B4, LSM8, SNRPD1, ZNF239, DPM2, ZNF562, CYP2R1, DHX34, NOP2, TBCE, ENTR1, GPHRB, POP5, POGLUT1, CAPN15, ORMDL1, ARHGEF16,
LTV1, ZNF708, PRMT6, KIN, SPG11, CLNS1A, CHTOP, ARMC6, C1orf74, CCNJ, BAX, PDCD11, WDR3, BEND3, TMX3, PSMG3, NAA40, FASTKD4, RBM39, BCCIP, GLRX3, ABHD13, C6orf62, RIOK1, UBXN8,
NUDT15, ALG2, PAM16, MYL5, RRP1B, BMS1, GRPEL2, COG2, TMEM33, TLCD1, RER1, ZNF202, ZSWIM7, RINT1, EIF4E2, MRPL50, FAM216A, TFB2M, RPF2, EIF1AD, ZNF26, LYG1, CHRNA10, EDRF1, PSMA2,
ATG16L1, PUS7L, TRMT6, METTL1, JKAMP, VMA12, RXYLT1, MAEA, CIAO2A, MRS2, ANAPC7, COASY, CCDC157, DHX33, GPHRA, SIGIRR, TMTC4, ZFYVE27, SLC8B1, SLC38A9, ZNF485, CARNMT1, TEN1-CDK3, PTCD3, EXOSC9,
SETD4, CYRIB, ZKSCAN7, ZNF761, ZCCHC8, ZSCAN5A, NGLY1, C5orf15, CCNT2, PTPN18, CNOT9, PTPN2, TXNDC9, TCERG1, DUS1L, TRIB2, NOL8, XYLB, CHAC2, SAAL1, TMEM170A, PYROXD1, TTC13, CNEP1R1, PHF11,
SIKE1, TIMM8A, NUDT19, GPR180, ZNF823, PGBD2, CAPZA1, TRIAP1, TSFM, SCNM1, DNAAF2, GLMN, TIAL1, TMCO6, LARS1, TRA2A, POLR1G, VPS16, PUS1, RPIA, LLPH, LINS1, MRPL12, BUB3, SFT2D1,
TDG, UTP11, NADSYN1, DDX31, PARP12, XPNPEP1, SLC33A1, HNRNPA2B1, C8orf76, SPCS2, POLR1C, UQCC2, MAPKAPK5, ERAL1, DCAF4, GAR1, ECHDC1, MTG1, BCS1L, ZNG1E, PGM3, NCBP1, FUCA2, C5orf63, RNFT1,
ZNF700, RMDN3, ZNF644, HGH1, SLC30A5, GCFC2, PEX26, HACD3, PROSER1, INTS13, RALGAPA2, PRORP, DUS3L, TIMM21, ERI1, NSUN2, CASP4, ZSCAN16, ZNG1F, IER3IP1, TYW5, NUP35, CEPT1, MIOS, EXOSC8,
APEX2, CMTR2, DUSP12, SLC25A17, SHQ1, TOR1AIP2, ALG6, ZBED4, ADAT2, TMEM167A, NANP, AK2, NIP7, C11orf98, PTCD1, TSEN2, TRIT1, PABPC1L, TRIM25, INIP, SLC25A16, TRNT1, PPIL1, MTMR9, NDUFA9,
TSLIG3A, SLC35B1, PGGT1B, PTRH2, ACTR5, CSK, RPL7L1, EXOSC2, SRRT, JTB, FKBP11, UCP3, MOGS, TMED6, TMEM87B, AREL1, MAP3K9, PREB, GDPGP1, COQ4, CHMP4A, WRAP53, FKBP3, TRAPPC13, ATG4A,
HNRNPA3, AP1G2, NFATC2IP, TRMT1, SMUG1, DRC9, NRAS, SPCS3, NFE2L3, WRAP73, MDM4, SARS2, MDM2, EXOC1, SNRPB2, MEF2D, DHODH, FBXL6, ADO, PHF13, SLC5A6, TIMELESS, HSPBAP1, SRSF2, NVL,
TMEM41A, ZNF37A, SLC30A7, PHYKPL, HDAC8, NAT1, RAB4B, EIF2B5, AGPAT5, TMX2, BNIP1, NCLN, ANKRD49, LTO1, PIGO, THAP12, ZDHHC6, MTERF1, MESD, DOT1L, GPS2, DNAJC25, YDJC, RIN1, PFAS,
MREG, CCNI2, PSME2, ZNF480, WDR12, EWSR1, NT5C3A, RBM26, FASTKD1, NAPG, MRPL27, PDCD2, NOP56, CLK2, PASK, PMM2, KPTN, ENC1, IL17RA, MRRF, DNAJC2, QSOX2, ASCC2, HEATR3, ADPGK,
POLR2H, SLC25A13, FRAT2, SS18L2, RIOX2, LBHD1, TAF1D, WDR75, LSM5, PPIL2, LSG1, TRMT13, ZNF473, ZNF276, MRPL35, DERL2, CNOT11, ZNF200, UBE2N, ABHD11, CSTF2, SLC25A39, ZNF799, DDX55, ZCCHC9,
SMN1, LGALS9, SIRT6, BORA, CNDP2, ZNF22, VCPKMT, ELMOD2, TACO1, PINK1, ZNF675, UTP15, SLC25A22, MRPL42, DCAF13, NOP58, SNRNP40, ZNF558, RFC4, GAK, ABHD3, EZH2, PHKG2, TOR2A, IRAK4,
ELMO3, CLCN5, C3orf62
